Organism: Homo sapiens
Source: Harmonizome dataset Reactome Pathways 2024
Set type: pathway
Association: protein-pathway associations from curated pathways
Measurement: association by literature curation

Genes (88):
AURKAIP1, CHCHD1, DAP3, ERAL1, GADD45GIP1, KGD4, MRPL1, MRPL10, MRPL11, MRPL12, MRPL13, MRPL14, MRPL15, MRPL16, MRPL17, MRPL18, MRPL19, MRPL2, MRPL20, MRPL21, MRPL22, MRPL23, MRPL24, MRPL27, MRPL28,
MRPL3, MRPL30, MRPL32, MRPL33, MRPL34, MRPL35, MRPL36, MRPL37, MRPL38, MRPL39, MRPL4, MRPL40, MRPL41, MRPL42, MRPL43, MRPL44, MRPL45, MRPL46, MRPL47, MRPL48, MRPL49, MRPL50, MRPL51, MRPL52, MRPL53,
MRPL54, MRPL55, MRPL57, MRPL58, MRPL9, MRPS10, MRPS11, MRPS14, MRPS15, MRPS16, MRPS17, MRPS18A, MRPS18B, MRPS18C, MRPS2, MRPS21, MRPS22, MRPS23, MRPS24, MRPS25, MRPS26, MRPS27, MRPS28, MRPS30, MRPS31,
MRPS33, MRPS34, MRPS35, MRPS5, MRPS6, MRPS7, MRPS9, MTFMT, MTIF2, MTIF3, OXA1L, PTCD3, RPS12

Gene list: Mitochondrial translation initiation
Link: https://reactome.org/PathwayBrowser/#/R-HSA-5368286
